Organism: Homo sapiens
Source: Enrichr library Rummagene kinases
Set type: gene sets mined from supplementary tables of open-access papers
Resource: https://rummagene.com/

Genes (17):
ALKBH4 COL26A1 CUX1 FAM185A FIS1 IFT22 LRWD1 MYL10 ORAI2 POLR2J POLR2J2 POLR2J3 PRKRIP1 RASA4 RASA4B SH2B2 UPK3BL1

Gene set: PMC5189935-pmed.1002201.s013.xlsx-HR HER2- Deletion-7Q22 1 ERBB2
Study: PMC5189935
